Organism: Homo sapiens
Source: ChEA3 tissue library, cervix
Content: genes co-expressed with the factor in samples of this tissue

Co-expressed genes (300):
TAOK2, CDAN1, MADD, XPO6, RAI1, ABCC1, MAML1, MLLT6, ADGRE5, ARHGEF11, SMG5, C15orf62, GHDC, E2F1, EDC4, INPPL1, CENPT, KCTD15, RALGDS, ITPR3, VAC14, OSBPL7, FLNB, UPF1, SETD1B,
SLC12A4, TMEM201, DNM2, SRCAP, EPB41L1, ZNF672, LEMD2, NOD1, LRP5, DHX37, UBA1, AGAP3, TBC1D25, MED12, TRAK1, PPP1R26, SIN3B, CAP2P1, IGHMBP2, AKAP1, NPHP4, PODXL, CNNM3, POLR3E, PHF8,
SDHAP2, SYVN1, ILF3, ADCY3, ZNF282, KDM3B, SH3BP5L, USP20, SLC8B1, WASH7P, ZMIZ2, WHRN, KMT2B, MAU2, TJAP1, ARRDC2, B4GALT7, HDAC7, SIN3A, CPSF7, PRRC2B, SMG9, UBE2O, SLC27A3, POLG,
PHF12, PRRC2A, DVL3, RFX7, ZNF609, EIF3B, CCDC120, SNX33, PTPN23, RBM10, PPIP5K1, SLC16A8, SETD1A, RNF216, SLC41A1, CNTROB, CTTN, SCAP, VPS39, BRPF3, NFATC2IP, CDK16, ZBTB12, MNT, DOT1L,
RXRB, ANKS1A, KAT2A, RPAP1, DGKZ, POLR2A, CCDC22, USP19, TENT4A, WDR6, NIBAN2, SPINDOC, NHSL3, MCM2, ULK1, TBC1D9B, POM121, ATXN2L, OTUD5, ASXL1, TATDN2, TBC1D3L, ARHGAP45, NCOR2, DHX30,
TICRR, AMBRA1, PREB, GNA11, SLC2A1, COLGALT1, GIT1, SP1, NADSYN1, NBEAL2, CLUH, SLC9A8, MED14, GANAB, SLC19A1, SF1, SLC46A1, SEMA4B, ARHGEF10L, TNK2, LRRC61, SPPL2B, TLCD3A, EEIG1, CLN6,
CASC3, MRTFB, LMTK2, MAP4, DAZAP1, TSKU, MAD1L1, CC2D1B, THOP1, CCHCR1, SPEN, MEF2D, KLF13, ZNF335, OSBP2, MAP3K10, NLE1, PDE2A, NPEPL1, QSOX2, ZNF512B, CSNK1G2, SCARB1, ZNF865, NCOA6,
PPRC1, CAMSAP1, RNF44, NOL3, CAMKK1, ZNF740, BAG6, ANKRD52, CTD-2302E22.5, SNRNP200, FBRSL1, THEM6, LIG1, DCAF1, TMEM164, RP11-551L14.7, DENND4B, TRPC4AP, CH17-431G21.1, CHAF1A, SUV39H1, POM121C, SLC6A8, CRTC1, SIM2,
MN1, TFE3, PRICKLE3, CREBBP, RAVER1, ACVR1B, GEMIN4, RNF40, GTF3C2, MAN1B1, LTBP4, COL4A5, TCOF1, ABTB1, MTA1, SLC16A13, SEC16A, PFKP, DHX38, ZNF496, URGCP, FBXO46, SH3GLB2, STXBP2, DYRK1B,
SLC6A9, DND1P1, NLRX1, SMPD4, KMT2D, GORASP1, SLC6A10P, GOLGA2P7, ATP13A1, MINK1, CSK, EMC10, PITPNM2, DAG1, ELK1, KIAA1671, GMEB2, SLC7A1, USP11, USP42, PPIL2, PRR12, SCNN1D, MED24, NOXA1,
SLC27A4, ARAF, HSPG2, PLXNB1, FHIP2B, RP4-816N1.8, TRIM25, LRP8, PRPF19, RUSF1, QRICH1, ZXDC, GTF3C1, HPCAL1, NLRC5, ZFYVE19, TRAPPC12, NPLOC4, RNF220, SRRM2, HSD17B1P1, ATG9A, HMGXB3, TMEM259, TLE3,
EXOC7, MCM5, CRTC3, ZNF768, SUN1, INCENP, ACCS, EHMT1, LOXL2, ZBTB7B, SYDE1, CAD, ANKMY1, TRAPPC10, TRIM29, EEFSEC, MTSS2, PPP6R1, GTPBP1, RCOR2, ACIN1, USP21, RP11-274B21.4, BTBD2, GTPBP3

Transcription factor: ZNF592 (zinc finger protein 592)
